Organism: Homo sapiens
Source: miEAA, miRTarBase mature

microRNAs (123):
hsa-miR-103a-3p, hsa-miR-105-5p, hsa-miR-106a-3p, hsa-miR-106a-5p, hsa-miR-106b-3p, hsa-miR-106b-5p, hsa-miR-107, hsa-miR-10a-5p, hsa-miR-10b-5p, hsa-miR-1250-3p, hsa-miR-128-3p, hsa-miR-1287-5p, hsa-miR-130a-3p, hsa-miR-130a-5p, hsa-miR-130b-3p, hsa-miR-141-3p, hsa-miR-142-5p, hsa-miR-144-3p, hsa-miR-152-3p, hsa-miR-153-3p, hsa-miR-155-3p, hsa-miR-155-5p, hsa-miR-17-3p, hsa-miR-17-5p, hsa-miR-181a-5p,
hsa-miR-181b-5p, hsa-miR-181c-5p, hsa-miR-182-5p, hsa-miR-18a-5p, hsa-miR-190b-5p, hsa-miR-193a-3p, hsa-miR-193b-3p, hsa-miR-19a-3p, hsa-miR-19b-3p, hsa-miR-200a-3p, hsa-miR-200a-5p, hsa-miR-200c-3p, hsa-miR-200c-5p, hsa-miR-205-5p, hsa-miR-20a-3p, hsa-miR-20a-5p, hsa-miR-20b-5p, hsa-miR-21-3p, hsa-miR-21-5p, hsa-miR-214-3p, hsa-miR-216a-5p, hsa-miR-216b-3p, hsa-miR-217-5p, hsa-miR-22-3p, hsa-miR-221-3p,
hsa-miR-222-3p, hsa-miR-23a-3p, hsa-miR-23b-3p, hsa-miR-25-3p, hsa-miR-26a-1-3p, hsa-miR-26a-2-3p, hsa-miR-26a-5p, hsa-miR-26b-5p, hsa-miR-29a-3p, hsa-miR-29a-5p, hsa-miR-29b-3p, hsa-miR-29c-3p, hsa-miR-301a-3p, hsa-miR-301a-5p, hsa-miR-301b-3p, hsa-miR-302a-3p, hsa-miR-3144-3p, hsa-miR-32-5p, hsa-miR-3201, hsa-miR-320a-3p, hsa-miR-34a-3p, hsa-miR-3652, hsa-miR-3658, hsa-miR-3671, hsa-miR-370-5p,
hsa-miR-376a-5p, hsa-miR-377-3p, hsa-miR-382-5p, hsa-miR-425-5p, hsa-miR-4272, hsa-miR-429, hsa-miR-4328, hsa-miR-4430, hsa-miR-4505, hsa-miR-4653-3p, hsa-miR-4791, hsa-miR-486-5p, hsa-miR-492, hsa-miR-494-3p, hsa-miR-494-5p, hsa-miR-518c-3p, hsa-miR-519a-3p, hsa-miR-519c-3p, hsa-miR-519d-3p, hsa-miR-520d-5p, hsa-miR-524-5p, hsa-miR-543, hsa-miR-548ac, hsa-miR-548as-3p, hsa-miR-548av-3p,
hsa-miR-548bb-3p, hsa-miR-548d-3p, hsa-miR-548h-3p, hsa-miR-548z, hsa-miR-5787, hsa-miR-603, hsa-miR-607, hsa-miR-6074, hsa-miR-638, hsa-miR-6512-5p, hsa-miR-652-5p, hsa-miR-6826-5p, hsa-miR-6842-3p, hsa-miR-718, hsa-miR-744-3p, hsa-miR-7853-5p, hsa-miR-7856-5p, hsa-miR-8485, hsa-miR-889-5p, hsa-miR-92a-1-5p, hsa-miR-92a-3p, hsa-miR-92b-3p, hsa-miR-93-5p

microRNA set: PTEN
